Transcription factor: ZNF490 (zinc finger protein 490)
Species: Homo sapiens
Database: ChEA3 tissue library, pancreas
Content: genes co-expressed with the factor in samples of this tissue

Co-expressed genes (300):
FCAR, MRPS17P1, ZNF891, ZNF527, ZNF383, YAF2, ZNF382, OPHN1, C2orf92, LILRA2, CFAP97D1, TCF23, ZNF101, AP4S1, ZNF713, ZNF225, GPALPP1, CEACAM22P, MORN3, LYPD5, ARSG, PDE6A, SCIMP, TMEM78, EFCAB5,
HERC2P5, TSPAN10, SEPTIN7P2, RP11-176H8.1, OR7D2, HYKK, CRX, NANOG, LRRC57, ZC3H8, ZNF556, PCDHGA8, AC073065.3, ZFP14, LY9, CYP1A2, ZNF791, ABRAXAS1, XPNPEP3, NEK5, INPP5B, TMEM266, ZNF665, NPAP1, CA5B,
AK9, POU5F2, IDO2, WHAMMP3, HERC2P8, ZBTB8A, USP8, SCAI, TMEM116, BCLAF3, NPFFR1, TAF8, ZNF70, ZNF557, ZC3H12D, RP11-111M22.2, LRRD1, ATP1A4, TRAPPC2, RP11-153I24.5, ZNF793, MYCBPAP, AC110926.4, ZNF660, AGXT,
SLC52A1, RNF115, SAG, RNF125, ZNF347, MDM4, TTC16, ZNF766, DRC8, KIF6, ZNF674, YWHAQP5, GPR82, AGO3, NLRP12, SLC1A6, IZUMO2, CYP4F8, PTGES3L, IFT38, CTD-2521M24.4, ZBTB8B, IL12RB1, ZNF8, PPP5D1P,
CCL16, CNKSR3, DRAXIN, ZNF273, TCEANC2, ZNF774, NMNAT1, SPN, ASB18, KCTD19, MAS1, ABHD1, ZNF280D, ZNF430, ZNF506, ORC4, CTC-539A10.7, AF111168.1, ATP6V0A2, XKR9, RP11-551L14.4, ZNF829, SDCCAG8, RP11-2I17.1, RP11-809N15.3,
ZNF716, RPS6KA5, ZNF765, RP1L1, CD300LG, ZC3H6, RP11-286N22.8, ZNF835, PAAF1, PCDHGA6, ZNF19, RP11-58E21.1, AC156455.2, CCDC30, MBD5, AMD1P4, ZNF675, FAM227A, METTL6, DMAC2L, RP5-1198O20.5, DAND5, CCDC91, ZNF426, DNAAF1,
LRCH3, PINLYP, CCDC180, TSEN2, SPATA21, ZNF442, GSG1, KCNG4, PLEKHD1, CA5A, SIRT5, MLANA, ZNF345, CTC-281F24.3, ZNF26, NUBPL, SLC36A2, DFFB, AP006285.1, AP006285.2, RP11-44D5.1, CTB-167G5.6, ACKR2, DLEU1, ZNF234,
RP11-566K19.12, PLA2G2C, ANKRD36BP2, ADIPOQ, EFCAB11, BNIP3P28, MPV17L, RP11-44F14.1, CYP3A43, CRYBB2P1, ZBTB3, IGSF6, ADGRD2, FOXP1, LRRC2, PSPN, KIAA0586, NKAP, PCBD2, C12orf76, CFAP74, STMND1, AC010287.1, IHO1, C5AR2,
IGHVII-30-43, FBXL20, RFTN2, RP11-449H3.3, HAMP, ZNF814, TVP23C, ZNF283, CATSPER2, LINC03042, CEACAM8, UBE2Q2P1, GRAMD4P3, GABPB2, RP11-570L14.1, SLC19A4P, IL40, RP4-701O16.5, MTPAP, GLB1L3, COLEC12, ETF1P2, UPB1, EFCAB6, WNT9B,
ZNF583, SUGT1, ACSL6, RPLP0P2, DAPK2, STKLD1, FAM241A, MTRNR2L8, C3orf62, C4orf36, ZNF37A, RP11-648O15.1, ABHD18, RHBG, RP11-124D2.7, XKR4, DOCK8-AS1, PCDHGB8P, INKA2, LRIG2, ENPP6, MDS2, GSDMA, CCR4, USHBP1,
DTWD1, SHISAL2A, CFAP107, ZNF605, CCDC122, SIGLEC10, AC111200.2, PCDHA9, DNAI4, ZNF529, PCDH11Y, HP, RYR3, ADRA1A, ESR2, OAZ3, ZBTB25, ZNF619, NMUR1, AL136097.1, HTN3, ODF2L, LDHAL6CP, ZDHHC15, GYG2P1,
RP11-624J6.2, ETFBKMT, DZANK1, POU5F1B, TET2, SRARP, ZNF7, SPATA6L, HMGB1P39, ASPA, MEIOC, ABCB5, RP11-229P13.2, ART4, NIBAN3, PRSS40A, KPNA5, PARGP1, EVI5, RPP14, GNRHR2, SULT1B1, ZNF843, NCBP3, SFT2D2
